# cilium assembly (GO:0060271)

Organism: Caenorhabditis elegans
Source: WormEnrichr library GO Biological Process AutoRIF Predicted zscore
Set type: genes predicted for the term from their co-expression with genes already linked to it

Genes (200):
abch-1, acr-14, aexr-1, agr-1, aptf-1, arl-3, ast-1, bbs-1, bbs-2, bbs-4, bbs-5, bbs-8, bbs-9, bro-1, bus-17, bus-18, C03A3.1, C06C3.4, C06E7.88, C11H1.7, C15C7.4, C27A2.8, C29A12.6, C33A12.4, C35A5.11,
C44H9.7, C50B8.4, C56G2.4, calf-1, ccdc-149, ceh-22, ceh-31, ceh-45, ceh-57, ces-1, che-11, che-13, che-2, cka-2, clhm-1, cup-4, cutl-10, cutl-13, cutl-24, cutl-26, cutl-3, cutl-9, daf-10, daf-19, dbd-6,
del-2, dhhc-11, dma-1, dmd-4, dsl-6, dyf-1, dyf-13, dyf-18, dylt-2, ehn-3, ets-5, eyg-1, F07A5.4, F11C1.7, F13E9.11, F21H7.3, F26E4.3, F28E10.1, F31E3.12, F32D1.3, F33H2.8, F37A4.6, F48E3.9, F52B10.3, F53G12.4,
F54E2.2, F54F11.1, F55G1.1, F59B2.8, F59B2.9, fax-1, fbxa-137, fbxc-20, gcy-8, glr-1, glr-8, gogo-1, gpr-158, gtnt-14, H10D18.1, H23L24.1, hda-11, hhat-1, his-41, hlh-13, hlh-32, hlh-6, hot-6, ift-139, ift-20,
ift-74, ifta-2, inpp-1, islo-1, jbts-14, jkk-1, K01C8.2, K02E10.6, K04F10.2, K07C11.10, K10C2.12, lgc-20, lgc-25, lgc-26, lgc-28, lgc-4, lim-4, lim-7, lin-11, lntl-1, lron-6, mapk-15, mks-3, mks-5, mksr-1,
mksr-2, nhr-194, nhr-56, nlr-1, nmgp-1, nphp-1, nspg-5, nssp-25, osm-1, osm-12, osm-5, osm-6, plx-2, ppm-1.H, ptr-9, R01H2.8, R07E5.17, ric-19, rig-5, scpl-3, sfrp-1, sgca-1, sgn-1, srd-32, sre-23,
srlf-27, stn-2, str-6, syd-1, syd-9, T21D12.7, tbc-7, tctn-1, tmem-231, tsp-7, twf-2, ugt-56, ugt-59, unc-115, unc-14, unc-24, unc-3, unc-30, unc-38, unc-42, unc-86, ven-1, vps-25, W03G11.4, wdr-60,
xbx-1, xbx-4, Y102A11A.9, Y105E8A.34, Y110A2AL.4, Y116A8C.3, Y23H5B.8, Y40A1A.3, Y41D4B.6, Y47G6A.32, Y71F9AR.2, Y71F9B.9, Y73F8A.5, Y9C2UA.1, ZC168.2, ZC449.2, zchc-1A, zig-8, ZK1225.1, ZK287.1, ZK792.7, ZK813.5, ZK813.6, zmp-5, znf-474
